Organism: Homo sapiens
Source: Enrichr library Rare Diseases AutoRIF Gene Lists
Set type: genes associated with a disease
Resource: https://amp.pharm.mssm.edu/geneshot/

Genes (151):
MSC, LOX, EHHADH, HNF1B, HLA-C, ADORA1, RDX, SLC5A2, FER, EGFR, AGPAT2, VIT, PCNA, RECK, C5, CYP24A1, LCN2, BOLL, XPR1, SLC6A8, UGT1A9, G6PC1, TGFB1, MAL, PAH,
SLC2A4, REG1A, CIT, GCK, ACE2, ZAN, GCG, MKI67, HAVCR1, C3, POLE, PCK1, BID, ATM, CCS, IL6, GIP, CPZ, SCGB1A1, SRI, OCRL, TG, CLC, CIC, SLC16A12,
ADAM17, INPPL1, MAK, F8, DDT, CD4, NFATC1, BAD, ITCH, RHO, GPT, MARS1, F11, TLR4, PREP, HK2, POMC, GRP, FGR, AGRP, CYP27B1, KY, PDZK1, SGK1, BSCL2,
TLE5, DMD, CLCN3, PTS, FAS, GSTZ1, HLA-A, GHR, HBA1, MLN, HAS2, HLA-B, SLC2A2, FGF23, VIP, SLC10A2, BCS1L, PDZK1IP1, CLCN5, SMAD3, ACE, TMPO, C2, CHIA, GAPDH,
SIRT1, AFP, CBS, AGT, BCR, HNF1A, APLN, UMOD, LAT, SLC34A3, IL10, RGR, CAST, TEK, CYP1A1, INS, PHEX, HP, NLRX1, PTH, CTNS, SLC5A1, ARC, DBP, ANG,
MARCO, ACR, NAPA, EGF, TNF, MMP9, NDP, LRP2, VDR, HNF4A, CCL2, AQP2, GSTP1, MTOR, NOS1, IDE, ABO, SLC2A1, GAL, TES, CYP2E1, TPR, CD68, PYY, REN,
CPM

Set: Renal glycosuria
